# MP:0008028 pregnancy-related premature death

Organism: Mus musculus
Source: Enrichr library MGI Mammalian Phenotype 2017
Set type: genes associated with a phenotype

Genes (13):
- Ppp1r13l (protein phosphatase 1, regulatory subunit 13 like)
- Nr1h2 (nuclear receptor subfamily 1, group H, member 2)
- Kpna1 (karyopherin subunit alpha 1)
- Adam19 (ADAM metallopeptidase domain 19)
- Oxt (oxytocin)
- B3gnt5 (UDP-GlcNAc:betaGal beta-1,3-N-acetylglucosaminyltransferase 5)
- Itgb3 (integrin beta 3)
- Kcnn3 (potassium intermediate/small conductance calcium-activated channel, subfamily N, member 3)
- Ddr2 (discoidin domain receptor family, member 2)
- F13a1 (coagulation factor XIII, A1 subunit)
- F3 (coagulation factor III, tissue factor)
- Nrk (Nik related kinase)
- Cenpb (centromere protein B)
